Disease: Cystinosis, Late-Onset Juvenile or Adolescent Nephropathic Type
Species: Rattus norvegicus
Database: Rat Genome Database disease ontology annotations
Identifier: DOID:9002714
Synonyms: Cystinosis, Intermediate
Parent terms: is a cystinosis; is a nephrotic syndrome
Evidence codes: ISO sequence orthology

Genes annotated directly (1):
- Ctns (cystinosin, lysosomal cystine transporter): ISO from CTD; ISO from OMIM; ISO from ClinVar PMID:10444339
